decreased vacuolar phytochelatin level
Schizosaccharomyces pombe, PomBase single-locus phenotype annotations

A cell phenotype observed in the vegetative growth phase of the life cycle in which the amount of phytochelatin measured in the vacuole is lower than normal.

Identifier: FYPO:0004369
Synonyms: decreased level of phytochelatin in vacuole; decreased vacuolar phytochelatin level during vegetative growth; reduced level of phytochelatin in vacuole; reduced vacuolar phytochelatin level
Parent terms: is a decreased level of substance in vacuole; is a decreased cellular phytochelatin level

Genes whose perturbation gives this phenotype (2):
- abc2 (ATP-binding cassette glutathione S-conjugate transporter Abc2): abc2delta (deletion, Substance quantification) PMID:20937798
- hmt1 (vacuolar phytochelatin and glutathione S-conjugate ABC family transmembrane transporter Hmt1): hmt1delta (deletion, Substance quantification) PMID:19001374; hmt1delta (deletion, Substance quantification) PMID:20937798
